myosin binding
Danio rerio, Gene Ontology annotations

Binding to a myosin; myosins are any of a superfamily of molecular motor proteins that bind to actin and use the energy of ATP hydrolysis to generate force and movement along actin filaments.

Identifier: GO:0017022
Parent terms: is a cytoskeletal protein binding
Child terms with annotated genes: myosin V binding (4); myosin light chain binding (1); myosin heavy chain binding (1); myosin II binding (4)
Aspect: molecular function
Evidence codes: IBA biological aspect of ancestor; IEA electronic annotation

Genes annotated directly: enables, IEA (4):
cald1a, lsp1a, vezt, lsp1b

Genes annotated directly: enables, IBA (5):
myripb, myripa, trak1a, mlpha, mlphb

Further genes annotated to more specific terms (10):
cald1b llgl1 llgl2 rab3b rab3c rab3da rab3db spata6 stxbp5a stxbp5l
